Gene set: exudative macular degeneration
Species: Homo sapiens
Database: Enrichr library DisGeNET
Set type: genes associated with a disease
Resource: https://www.disgenet.org

Genes (41):
- CETP (cholesteryl ester transfer protein)
- C2-AS1 (C2 antisense RNA 1)
- CFH (complement factor H)
- ADAMTS9-AS2 (ADAMTS9 antisense RNA 2)
- APOE (apolipoprotein E)
- BLOC1S1-RDH5 (BLOC1S1-RDH5 readthrough)
- CFI (complement factor I)
- KCNT2 (potassium sodium-activated channel subfamily T member 2)
- ACAD10 (acyl-CoA dehydrogenase family member 10)
- SYN3 (synapsin III)
- TNR (tenascin R)
- B3GLCT (beta 3-glucosyltransferase)
- COL4A3 (collagen type IV alpha 3 chain)
- ARHGAP21 (Rho GTPase activating protein 21)
- COL8A1 (collagen type VIII alpha 1 chain)
- C2 (complement C2)
- CFHR5 (complement factor H related 5)
- ARMS2 (age-related maculopathy susceptibility 2)
- CNN2 (calponin 2)
- LIPC (lipase C, hepatic type)
- SRPK2 (SRSF protein kinase 2)
- C9 (complement C9)
- CFB (complement factor B)
- RDH5 (retinol dehydrogenase 5)
- RAD51B (RAD51 paralog B)
- HTRA1 (HtrA serine peptidase 1)
- FUT6 (fucosyltransferase 6)
- PILRA (paired immunoglobin like type 2 receptor alpha)
- WHR1 (winged helix repair factor 1)
- SLC44A4 (solute carrier family 44 member 4)
- ABCA1 (ATP binding cassette subfamily A member 1)
- C3 (complement C3)
- SKIC2 (SKI2 subunit of superkiller complex)
- PBX2 (PBX homeobox 2)
- LINC03040 (long independently transcribed non-coding RNA 3040)
- FGD6 (FYVE, RhoGEF and PH domain containing 6)
- SLC16A8 (solute carrier family 16 member 8)
- NPLOC4 (NPL4 homolog, ubiquitin recognition factor)
- TMEM97 (transmembrane protein 97)
- TRPM3 (transient receptor potential cation channel subfamily M member 3)
- VEGFA (vascular endothelial growth factor A)
